GO term: negative regulation of phosphate transmembrane transport
Species: Schizosaccharomyces pombe
Database: Gene Ontology annotations
Description: Any process that stops, prevents, or reduces the frequency, rate or extent of phosphate transmembrane transport.
Identifier: GO:2000186
Synonyms: negative regulation of phosphate membrane transport
Parent terms: is a negative regulation of transmembrane transport; is a regulation of phosphate transmembrane transport
Regulates: negatively regulates phosphate ion transmembrane transport
Aspect: biological process
Evidence codes: IMP mutant phenotype

Genes annotated directly (1):
- pqr1 (ubiquitin-protein ligase E3): involved in, IMP PMID:34147496
